mmu-let-7i-3p
Mus musculus, RegNetwork

Targets (4):
- Actb (actin, beta)
- Bdnf (brain derived neurotrophic factor)
- Zswim6 (zinc finger SWIM-type containing 6)
- Cux1 (cut-like homeobox 1)
